Regulation of Coagulation (GO:0050818)
Homo sapiens, Enrichr library GO Biological Process 2026

Set type: genes annotated to a Gene Ontology biological process
Resource: http://www.geneontology.org/

Genes (16):
- F2R (coagulation factor II thrombin receptor)
- PROCR (protein C receptor)
- SERPINF2 (serpin family F member 2)
- PROS1 (protein S)
- HS3ST5 (heparan sulfate-glucosamine 3-sulfotransferase 5)
- F2RL1 (F2R like trypsin receptor 1)
- SERPINE1 (serpin family E member 1)
- F2 (coagulation factor II, thrombin)
- PROC (protein C, inactivator of coagulation factors Va and VIIIa)
- CAV1 (caveolin 1)
- GP1BA (glycoprotein Ib platelet subunit alpha)
- ANGPT2 (angiopoietin 2)
- ANGPT1 (angiopoietin 1)
- HRG (histidine rich glycoprotein)
- FOXA2 (forkhead box A2)
- EPHB2 (EPH receptor B2)
